# grooming behavior

Organism: Rattus norvegicus
Source: Gene Ontology annotations
Aspect: biological process
Evidence codes: IDA direct assay; IEA electronic annotation; IMP mutant phenotype; ISO sequence orthology; ISS sequence or structural similarity

The specific behavior of an organism relating to grooming, cleaning and brushing to remove dirt and parasites.

Genes annotated directly (7):
- Oxt (oxytocin/neurophysin I prepropeptide): involved in, IDA PMID:17505467; IEA
- Avp (arginine vasopressin): involved in, IMP PMID:18640147; IEA
- Qrfp (pyroglutamylated RFamide peptide): involved in, ISS; IEA; ISO
- Avpr1a (arginine vasopressin receptor 1A): involved in, IMP PMID:18640147
- Drd1 (dopamine receptor D1): acts upstream of or within, ISO | involved in, IDA PMID:12944496
- Cntnap2 (contactin associated protein 2): involved in, ISO
- Slc1a1 (solute carrier family 1 member 1): involved in, ISO

Genes annotated directly: acts upstream of or within, ISO (11):
Aprt, Ctns, Ddo, Drd2, Hoxb8, Hprt1, Htt, Kcnq2, Nmur2, Ppt1, Slitrk5

Shown not to apply (2):
- Aprt : acts upstream of or within, ISO
- Hprt1 : acts upstream of or within, ISO

Identifier: GO:0007625
Synonyms: grooming behaviour
Parent terms: is a behavior
